# Nail patella syndrome

Organism: Homo sapiens
Source: Enrichr library Rare Diseases GeneRIF Gene Lists
Set type: genes associated with a disease
Resource: https://www.ncbi.nlm.nih.gov/gene/about-generif

Genes (9):
MEFV, LMX1B, TSC1, WNT7A, EXT1, WIF1, WNT4, FZD6, WNT3
